L-threonine biosynthetic process
Aspergillus nidulans FGSC A4, Gene Ontology annotations

The chemical reactions and pathways resulting in the formation of L-threonine (2-amino-3-hydroxybutyric acid), a polar, uncharged, essential amino acid found in peptide linkage in proteins.

Identifier: GO:0009088
Synonyms: threonine anabolism; threonine biosynthesis; threonine formation; threonine synthesis
Parent terms: is a L-threonine metabolic process; is a aspartate family amino acid biosynthetic process
Aspect: biological process
Evidence codes: IBA biological aspect of ancestor; IEA electronic annotation

Genes annotated directly (4):
- AN2882: involved in, IEA
- ANIA_03031 (threonine synthase THR4): involved in, IBA; IEA
- ANIA_04793 (aspartate-semialdehyde dehydrogenase): involved in, IEA
- ANIA_08843 (homoserine kinase): involved in, IEA
